Organism: Mus musculus
Source: miEAA, GO Annotations indirect mature

microRNAs (22):
- mmu-miR-1264-3p
- mmu-miR-129-1-3p
- mmu-miR-129-2-3p
- mmu-miR-15a-5p
- mmu-miR-1905
- mmu-miR-204-5p
- mmu-miR-211-5p
- mmu-miR-3064-5p
- mmu-miR-3085-3p
- mmu-miR-3087-3p
- mmu-miR-3097-3p
- mmu-miR-329-3p
- mmu-miR-343
- mmu-miR-3473d
- mmu-miR-34b-5p
- mmu-miR-362-3p
- mmu-miR-425-5p
- mmu-miR-544-5p
- mmu-miR-667-3p
- mmu-miR-674-5p
- mmu-miR-717
- mmu-miR-881-3p

microRNA set: negative regulation of renal sodium excretion (GO:0035814)
